Phenotype: Reduced liver 2,4-dienoyl-CoA reductase activity
Species: Homo sapiens
Database: Human Phenotype Ontology gene annotations
Description: Diminished activity of the enzyme 2,4-dienoyl-CoA reductase in liver tissue.
Identifier: HP:0034919
Parent terms: is a Abnormal liver enzyme activity or concentration

Genes with this phenotype in their diseases (1):
- NADK2 (NAD kinase 2, mitochondrial): progressive encephalopathy with leukodystrophy due to DECR deficiency (OMIM:616034, 1/1)
